# FGR (FGR proto-oncogene, Src family tyrosine kinase)

Organism: Homo sapiens
Source: KEA3, Cheng.KSIN library
Content: kinase-substrate interactions compiled by Cheng and colleagues

Substrates (33):
- SRSF1 (serine and arginine rich splicing factor 1)
- CBL (Cbl proto-oncogene)
- YWHAH (tyrosine 3-monooxygenase/tryptophan 5-monooxygenase activation protein eta)
- TRIP10 (thyroid hormone receptor interactor 10)
- MAPK1 (mitogen-activated protein kinase 1)
- POLR1C (RNA polymerase I and III subunit C)
- TRIP6 (thyroid hormone receptor interactor 6)
- ANXA1 (annexin A1)
- CRK (CRK proto-oncogene, adaptor protein)
- KHDRBS1 (KH RNA binding domain containing, signal transduction associated 1)
- RXRA (retinoid X receptor alpha)
- NPM1 (nucleophosmin 1)
- ETS1 (ETS proto-oncogene 1, transcription factor)
- ASAP2 (ArfGAP with SH3 domain, ankyrin repeat and PH domain 2)
- ENO1 (enolase 1)
- RBBP5 (RB binding protein 5, histone lysine methyltransferase complex subunit)
- NUCLEOLIN (nucleolin multifunctional protein)
- EIF4B (eukaryotic translation initiation factor 4B)
- ZYX (zyxin)
- HNRNPK (heterogeneous nuclear ribonucleoprotein K)
- ASCC1 (activating signal cointegrator 1 complex subunit 1)
- QKI (QKI, KH domain containing RNA binding)
- EIF4A3 (eukaryotic translation initiation factor 4A3)
- CTTN (cortactin)
- NCOA2 (nuclear receptor coactivator 2)
- MDM4 (MDM4 regulator of p53)
- SRF (serum response factor)
- HCLS1 (hematopoietic cell-specific Lyn substrate 1)
- TRIM24 (tripartite motif containing 24)
- BCL3 (BCL3 transcription coactivator)
- RXRG (retinoid X receptor gamma)
- CSNK2A1 (casein kinase 2 alpha 1)
- NFATC4 (nuclear factor of activated T cells 4)
